Organism: Homo sapiens
Source: CellMarker 2.0
Tissue: Thyroid
Condition: Papillary Thyroid Carcinoma

Marker genes (5):
- CLDN5 (claudin 5): experiment (PMID 34663816)
- TFPI (tissue factor pathway inhibitor): experiment (PMID 34663816)
- MGP (matrix Gla protein): experiment (PMID 34663816)
- RAMP2 (receptor activity modifying protein 2): experiment (PMID 34663816)
- TIMP3 (TIMP metallopeptidase inhibitor 3): experiment (PMID 34663816)

Cell type: Endothelial cell, Thyroid, Papillary Thyroid Carcinoma
Cell Ontology: CL:0000115
Papers: Single-cell transcriptomic analysis of the tumor ecosystems underlying initiation and progression of papillary thyroid carcinoma. Nature communications 2021 (PMID 34663816)
